short-rib thoracic dysplasia 14 with polydactyly
Danio rerio, Alliance of Genome Resources disease annotations

An asphyxiating thoracic dystrophy that has material basis in homozygous mutation in the KIAA0586 gene on chromosome 14q23.

Identifier: DOID:0110096
Synonyms: SRTD14
Parent terms: is a asphyxiating thoracic dystrophy; is a autosomal recessive disease
Evidence codes: IEA electronic annotation

Associated genes (1):
- si:ch211-185a18.2 (si:ch211-185a18.2): implicated via orthology, IEA based on KIAA0586 (Hsa)
